Disease: GM1 gangliosidosis type 1
Species: Xenopus laevis
Database: Alliance of Genome Resources disease annotations
Description: A GM1 gangliosidosis that is characterized by rapid psychomotor deterioration beginning within 6 months of birth, generalized central nervous system involvement, hepatosplenomegaly, facial dysmorphism, macular cherry-red spots, skeletal dysplasia, and early death.
Identifier: DOID:0080502
Synonyms: generalized GM1 gangliosidosis, infantile form; generalized GM1 gangliosidosis, type 1; generalized GM1 gangliosidosis, type I; GM1G1; GM1-gangliosidoses type I; GM1-gangliosidosis type I
Parent terms: is a heart disease; is a GM1 gangliosidosis
Evidence codes: IEA electronic annotation

Associated genes (1):
- glb1.L (galactosidase beta 1 L homeolog): implicated via orthology, IEA based on GLB1 (Hsa)
